Set: PMC11625982-AJH-100-10-s001.pdf-68-ZNF534_ZNF534
Species: Homo sapiens
Database: Harmonizome dataset Rummagene Transcription Factor Associations 2026
Study: PMC11625982
Set type: transcription factor
Association: gene-transcription factor associations from automated text-mining of biomedical literature
Measurement: association by text-mining

Genes (78):
AAK1, ADAMTS15, ADAMTSL5, AKR1D1, ANKFY1, ATF7IP, C3, CASS4, CATSPERT, CCDC15, CCDC18, CFAP54, CRNN, CTCF, DCLRE1B, DDX4, DENND1C, DYNC1H1, ENTREP2, EXOC6B, EXOC8, EXTL1, FABP12, FAR1, FIGNL2,
FRMPD4, GLA, GPC4, H4C16, HBD, ILF3, ITGB5, KDM2B, KIF16B, LAMC2, LRTM3, MAP7, MCM8, MDC1, MGAM2, MGAT4A, MICALL1, MKLN1, MRC2, MUC16, MYO9B, NEIL3, NOP14, NOTCH4, OR4D11,
PCARE, PCDHA10, PDE6A, PGBD1, PLA2G4D, PLEKHA1, PLEKHA2, POLR3A, PPIE, PRPSAP2, RAB3GAP2, RBFA, REV3L, SEPTIN9, SH3BP1, SLC6A15, SOX6, SUPT20H, TLX3, TMEM213, TMX2, TRIM29, UQCRC2, VPS33A, ZFP92,
ZNF146, ZNF780A, ZZEF1
